# VSX1 (visual system homeobox 1)

Organism: Homo sapiens
Source: DoRothEA, low-confidence levels D and E
Confidence scale: A (highest, curated) to E (lowest, predicted from motifs or co-expression)

Confidence E, positive mode of regulation (228):
ABRA, ACSS1, ADARB2, ADH1A, AIMP1, AKAP9, APC, APLP1, APTX, ART4, ATP6V1G2, BEX1, BEX2, BICRAL, BLVRB, BTBD8, C16orf78, CACNB1, CAPN6, CARD10, CAST, CCDC144A, CCDC180, CCPG1, CDC50B,
CDC7, CDH18, CDKN2C, CFAP91, CHCHD7, CHMP6, CHSY1, CLCN5, CLEC4D, CLGN, CNOT1, COG6, CPSF4L, CRACDL, CREB5, CREM, CRISP2, CSMD1, CSMD3, CSN1S1, DAAM2, DBF4B, DCBLD2, DCX, DDIT4L,
DDX11, DEPDC5, DHX57, DLD, DLGAP1, DMTF1, DTNB, DUXA, ELP1, ERC2, ERICH3, ERN1, ERVW-1, FBXO9, FOXP2, FYN, GALNT16, GDF2, GLYATL3, GOLGA4, GOLM1, GOPC, GPRASP2, GPRC5C, GREB1,
H1-5, HAPLN1, HCRT, HFM1, HIPK1, HMGCS1, HNRNPC, HTR3A, IMPG2, INSC, IQSEC1, IZUMO4, KCNA3, KLHL14, KPNA2, KRT25, KRTAP10-8, KRTAP22-1, LAIR1, LAIR2, LIX1, LRIG1, LRRC70, LUZP2, MAK,
MAP2K5, MAP4K4, MAP6, MAPK10, MARK3, MCTS1, MEPE, MGST1, MINDY2, MITF, MMS19, MORN4, MT4, MTFR1, MTMR6, MTMR7, MYOM3, NCBP3, NDNF, NEURL3, NHSL3, NPVF, NTRK2, NXPH1, ODAD2,
OPA3, OR2B2, OR51B2, OR5H14, OR5H6, OR5M9, OR8D4, OR9Q2, OTX2, OVOL1, PABPN1, PAK1, PCM1, PHF12, PHF19, PHIP, PHOX2B, PICALM, PIN4, PLA2G2E, PLEKHB1, PPP2R2A, PPP6R3, PRMT6, PRR4,
PTDSS1, PTPN12, QTRT2, RAB27A, RAE1, RECK, REXO5, RGS22, RIMS2, RIOX2, RNF111, ROBO2, RXYLT1, SALL4, SCAF4, SCO1, SEC31A, SERPINB4, SGSH, SH3KBP1, SIAH1, SIK3, SIX6, SLC12A5, SLC26A3,
SLC46A3, SLC7A13, SLITRK5, SMR3A, SMR3B, SNX2, SOX6, SP7, SPAG6, SPATA6L, SPN, SPTBN4, SRSF5, SYBU, SYCP2L, SYTL2, TAF9, TAFA1, TAOK1, TAS2R7, TAS2R8, TFAP2A, TJP2, TLE4, TMEM179,
TMEM217, TMEM222, TMEM232, TMEM40, TMOD2, TNRC6C, TOMM40, TRIQK, TSPOAP1, UBE2D3, UBR4, USP11, VARS2, VRK3, WIPF2, YME1L1, ZFHX3, ZFP64, ZKSCAN3, ZMPSTE24, ZNF428, ZNF473, ZNF550, ZNF559, ZNF652,
ZNF706, ZNF853, ZPLD1
